ERMAP
Homo sapiens, Harmonizome dataset Pathway Commons Protein-Protein Interactions

erythroblast membrane-associated protein (Scianna blood group). The protein encoded by this gene is a cell surface transmembrane protein that may act as an erythroid cell receptor, possibly as a mediator of cell adhesion. Polymorphisms in this gene are responsible for the Scianna/Radin blood group system. Two transcript variants encoding the same protein have been found for this gene. [provided by RefSeq, Jul 2008] (NCBI Entrez Gene Database, 114625)

Link: http://www.ncbi.nlm.nih.gov/gene/114625
Set type: interacting protein
Association: protein-protein associations from low-throughput or high-throughput protein-protein interaction data
Measurement: association by data aggregation

Genes (3):
- NADK2 (NAD kinase 2, mitochondrial)
- NRF1 (nuclear respiratory factor 1)
- VASP (vasodilator stimulated phosphoprotein)
